# dihydropyrimidine dehydrogenase deficiency

Organism: Rattus norvegicus
Source: Rat Genome Database disease ontology annotations
Evidence codes: ISO sequence orthology

A purine-pyrimidine metabolic disorder that is an autosomal recessive metabolic disorder in which there is absent or significantly decreased activity of dihydropyrimidine dehydrogenase, an enzyme involved in the metabolism of uracil and thymine.

Genes annotated directly (2):
- Dpys (dihydropyrimidinase): ISO from ClinVar PMID:18075467
- Dpyd (dihydropyrimidine dehydrogenase): ISO from OMIM; ISO from ClinVar PMID:10071185; ISO from CTD PMID:16151913

Further genes annotated to more specific terms (1):
- Xrcc1 (X-ray repair cross complementing 1)

Identifier: DOID:14218
Synonyms: dihydropyrimidine dehydrogenase deficiencies; dihydropyrimidinuria; Dihydropyrimidinurias; dihydrouracil dehydrogenase deficiency; DPD Deficiencies; DPD Deficiency
Parent terms: is a purine-pyrimidine metabolic disorder
Child terms with annotated genes: 5 Alpha Fluorouracil Toxicity (1)
